microRNA set: cellular response to exogenous dsRNA (GO:0071360)
Species: Mus musculus
Database: miEAA, GO Annotations indirect mature

microRNAs (33):
- mmu-miR-466l-5p
- mmu-miR-1b-5p
- mmu-miR-1187
- mmu-miR-3572-3p
- mmu-miR-669b-5p
- mmu-miR-301b-3p
- mmu-miR-298-5p
- mmu-miR-340-5p
- mmu-miR-297a-5p
- mmu-miR-466d-5p
- mmu-miR-546
- mmu-miR-466p-5p
- mmu-miR-129-5p
- mmu-miR-466i-3p
- mmu-miR-34b-5p
- mmu-miR-466f-3p
- mmu-miR-17-5p
- mmu-miR-329-3p
- mmu-miR-5113
- mmu-miR-511-3p
- mmu-miR-5101
- mmu-miR-467f
- mmu-miR-466e-5p
- mmu-miR-466k
- mmu-miR-19b-3p
- mmu-miR-3065-5p
- mmu-miR-466a-5p
- mmu-miR-1198-5p
- mmu-miR-203-3p
- mmu-miR-3058-5p
- mmu-miR-466i-5p
- mmu-miR-709
- mmu-miR-362-3p
